Organism: Homo sapiens
Source: Harmonizome dataset GO Molecular Function Annotations
Set type: molecular function
Association: gene-molecular function associations from curated gene annotations
Measurement: association by literature curation

Genes (21):
AADAT ABAT AGXT AGXT2 AMT BCAT1 BCAT2 ETNPPL GFPT1 GFPT2 GOT1 GOT1L1 GOT2 GPT GPT2 KYAT1 KYAT3 OAT PHYKPL PSAT1 TAT

Set: transaminase activity
Catalysis of the transfer of an amino group to an acceptor, usually a 2-oxo acid. (Gene Ontology, GO_0008483)
Link: http://amigo.geneontology.org/amigo/term/GO:0008483
